Prostate PC-3 BTO:0001061 P003487
Homo sapiens, Enrichr library ProteomicsDB 2020

Set type: proteins with high abundance in a cell line or tissue by mass spectrometry
Resource: https://www.proteomicsdb.org/

Genes (337):
ABHD10, ACBD3, ACO2, ACOX1, ACP6, ACSL4, ACTB, ACTG1, ADAM15, ADAT1, AFG3L2, AGPS, AHDC1, AHNAK, AK4, AKT1S1, ALCAM, ALDH18A1, ALG13, ALKBH7, ANKRD40, ANTXR2, ANXA11, ANXA7, ARFRP1,
ARHGAP39, ASB9, ATP10D, ATP6AP2, BARD1, BCOR, BET1, BPHL, BRAT1, BSG, C9orf43, CANX, CAPN2, CASZ1, CBFA2T2, CCDC102A, CD320, CD59, CDCP1, CDH2, CDKN2C, CERS2, CFL2, CGREF1, CHCHD4,
CISD1, CKAP4, CLDN4, CLGN, CLPP, CMBL, CMC1, CMTM7, COMTD1, COX4I1, COX5A, COX6A1, COX6C, CSE1L, CSPP1, CTHRC1, CTNNAL1, CTPS1, CTTN, CYC1, CYCS, DCUN1D4, DNAJC5, DUS3L, ECI1,
EDEM3, EIF1, EIF1B, EIF4B, EIF5, EMC3, ENAH, ENDOG, EPC1, ESYT1, EVI5, EXD2, EZR, FAAP100, FAM162A, FAM193A, FASTKD5, FBXL18, FBXO11, FCER1G, FH, FKBP14, FOXP1, FPGS, FXN,
FYCO1, GALNT6, GANAB, GATC, GBE1, GCSH, GLRX5, GOLGA1, GOLIM4, GOSR2, GPD2, GRPEL1, GRPEL2, GSTK1, GTF2F2, GTF2IRD1, GTPBP8, GUK1, HADHA, HAPLN1, HERC4, HINT2, HK1, HPCAL1, HPRT1,
HSD17B10, HSD17B12, HSP90AA1, HSP90AA5P, HSP90AB1, HSP90AB2P, HSPA8, HSPA9, HSPH1, HTD2, IARS2, INPP5F, IPO4, IPO5, IPO7, ISCA1, ISOC2, ITGB8, ITPA, KDM6A, KHSRP, KIF3C, KIFBP, KRT79, LARP6,
LATS1, LETM1, LMTK2, LONP1, LRRC20, LRRC47, LRRC59, LYRM4, LYRM7, LYST, MACROD1, MANBAL, MANSC1, MARCHF5, MBLAC2, MGST1, MIMS2, MIPEP, MIX23, MMGT1, MNT, MPC1, MPV17L2, MRRF, MSH5,
MSN, MTHFD1, MTHFD1L, MTIF2, MTPN, MTUS1, MYCBP, NAA25, NCDN, NDEL1, NDUFA13, NEB, NENF, NIPSNAP2, NME2, NRP1, NUDT21, OCIAD2, PARG, PDE12, PDE4DIP, PDIA4, PDZD11, PEDS1, PFDN2,
PFDN4, PFDN6, PFN2, PGLS, PGM5, PGRMC1, PHF12, PHF21A, PIK3C2G, PIN1, PITRM1, PKIB, PLOD1, PLP2, PLS3, PLXNA2, PNPT1, POLE4, POLI, POP1, POR, PPDPF, PPIF, PPM1G, PPP1R9A,
PRDX3, PRDX6, PRKCSH, PRKD1, PSMD10, PSMG3, PSMG4, PTRH2, PUS7, PVR, PXN, RAB14, RAB22A, RDX, REEP3, REST, RGL2, RNF5, RNF7, RPP14, RPS6KA1, S100A16, SAR1A, SBDS, SCARB1,
SCCPDH, SCP2, SDHAF2, SEC22B, SEC23A, SEC24C, SENP6, SEPTIN9, SETD1B, SF1, SHPRH, SIK2, SLC25A13, SLC25A16, SLC25A29, SLC25A5, SLC25A6, SLC35F2, SLIRP, SND1, SNX14, SOD2, SPA17, SREBF2, SRPRB,
SSBP1, ST3GAL1, STARD13, STYX, SUMO1, SUMO2, SUPV3L1, SYNJ2BP, TAB3, TACO1, TARS2, TBC1D8B, TBX3, TCHH, TFB2M, TFRC, THEM6, TIMCC, TIMM13, TIMM8A, TIPE1, TNRC18, TNRC6C, TOMM70, TPD52,
TRAP1, TRERF1, TRIM28, TRMT112, TSPAN8, TSR2, TTC13, TTC21B, TTC31, TTF2, TUSC2, TXN2, TXNDC17, UBA1, UBE2J2, UBE2V1, UBE4A, UBQLN2, UCHL1, UNG, UQCRH, USP33, USP40, UTS2, VAMP3,
VCL, VDAC2, VMA21, VPS35, XPO1, XPOT, XRCC5, XRCC6, ZBTB2, ZNF503, ZNF579, ZYX
